MP:0002080 prenatal lethality
Mus musculus, Enrichr library MGI Mammalian Phenotype 2017

Set type: genes associated with a phenotype

Genes (66):
Atp7a Jup Gata3 Raf1 Gars1 Tsix Cacna1s Lbr Kdm8 Ptch1 Wt1 Gli3 T Fgf4 Lmo2 Fzd3 Gfi1b a Celsr1 Crebbp Pitx2 Shc1 Cdh1 Ccbe1 Smdt1
Gnas Zmym2 Jarid2 Axin1 Tfeb Fbxl16 Zfp568 Fgf8 Rab23 Rxra Tyr Blm Atg16l1 Porcn Pparg Gpi1 Sgo1 Bmpr1a Ppard Nsdhl Plagl1 Memo1 Erbb2 Mgrn1 Mlph
Plpp3 Vegfc Mef2c Senp1 Lrp6 Abcb7 Chtf18 Cox7c Amt Kmt2a Oca2 Socs3 Bmp5 Patz1 Katnb1 Pdgfra
